Organism: Danio rerio
Source: Alliance of Genome Resources disease annotations
Evidence codes: IEA electronic annotation

Associated genes (1):
- mboat7 (membrane bound O-acyltransferase domain containing 7): implicated via orthology, IEA based on MBOAT7 (Hsa)

Disease: autosomal recessive intellectual developmental disorder 57
An autosomal recessive intellectual developmental disorder that has material basis in homozygous mutation in the MBOAT7 gene on chromosome 19q13.
Identifier: DOID:0081219
Synonyms: INTELLECTUAL DISABILITY, AUTOSOMAL RECESSIVE 57; Mental Retardation, Autosomal Recessive 57; MRT57
Parent terms: is a autosomal recessive intellectual developmental disorder
